Organism: Homo sapiens
Source: miEAA, GO Annotations indirect mature

microRNAs (277):
hsa-miR-106b-3p, hsa-miR-10a-5p, hsa-miR-10b-5p, hsa-miR-1180-3p, hsa-miR-1207-5p, hsa-miR-122-5p, hsa-miR-1225-3p, hsa-miR-1233-3p, hsa-miR-124-3p, hsa-miR-1247-3p, hsa-miR-1252-5p, hsa-miR-1253, hsa-miR-125a-3p, hsa-miR-1267, hsa-miR-1283, hsa-miR-1285-5p, hsa-miR-1293, hsa-miR-1296-5p, hsa-miR-1297, hsa-miR-1304-3p, hsa-miR-1321, hsa-miR-143-5p, hsa-miR-144-3p, hsa-miR-148b-3p, hsa-miR-148b-5p,
hsa-miR-155-5p, hsa-miR-15a-5p, hsa-miR-15b-5p, hsa-miR-16-1-3p, hsa-miR-16-5p, hsa-miR-17-3p, hsa-miR-1827, hsa-miR-186-5p, hsa-miR-18a-5p, hsa-miR-192-5p, hsa-miR-193b-3p, hsa-miR-195-5p, hsa-miR-1976, hsa-miR-203a-3p, hsa-miR-20a-3p, hsa-miR-20a-5p, hsa-miR-215-5p, hsa-miR-216a-5p, hsa-miR-218-5p, hsa-miR-221-3p, hsa-miR-222-3p, hsa-miR-24-3p, hsa-miR-2467-3p, hsa-miR-26a-5p, hsa-miR-26b-5p,
hsa-miR-28-5p, hsa-miR-2909, hsa-miR-302a-3p, hsa-miR-302c-3p, hsa-miR-3120-5p, hsa-miR-3121-5p, hsa-miR-3135b, hsa-miR-3136-5p, hsa-miR-3139, hsa-miR-3151-3p, hsa-miR-3160-3p, hsa-miR-3173-3p, hsa-miR-3190-5p, hsa-miR-32-5p, hsa-miR-3202, hsa-miR-320a-3p, hsa-miR-329-3p, hsa-miR-330-3p, hsa-miR-335-5p, hsa-miR-339-5p, hsa-miR-342-5p, hsa-miR-34b-3p, hsa-miR-3606-3p, hsa-miR-3611, hsa-miR-3613-3p,
hsa-miR-3614-5p, hsa-miR-3617-5p, hsa-miR-362-3p, hsa-miR-363-5p, hsa-miR-3652, hsa-miR-3658, hsa-miR-3664-3p, hsa-miR-3664-5p, hsa-miR-367-5p, hsa-miR-3671, hsa-miR-3677-5p, hsa-miR-371b-5p, hsa-miR-373-5p, hsa-miR-374a-5p, hsa-miR-376a-2-5p, hsa-miR-377-3p, hsa-miR-377-5p, hsa-miR-378a-3p, hsa-miR-3926, hsa-miR-3934-5p, hsa-miR-3941, hsa-miR-424-5p, hsa-miR-4257, hsa-miR-4266, hsa-miR-4270,
hsa-miR-4277, hsa-miR-4279, hsa-miR-4284, hsa-miR-4421, hsa-miR-4423-5p, hsa-miR-4430, hsa-miR-4433a-3p, hsa-miR-4433b-3p, hsa-miR-4439, hsa-miR-4441, hsa-miR-4453, hsa-miR-4460, hsa-miR-4465, hsa-miR-4473, hsa-miR-4476, hsa-miR-4481, hsa-miR-4483, hsa-miR-4487, hsa-miR-4493, hsa-miR-4512, hsa-miR-4520-2-3p, hsa-miR-4520-3p, hsa-miR-4538, hsa-miR-455-3p, hsa-miR-4639-3p,
hsa-miR-4651, hsa-miR-4659a-3p, hsa-miR-4659b-3p, hsa-miR-4664-5p, hsa-miR-4671-3p, hsa-miR-4683, hsa-miR-4684-5p, hsa-miR-4695-5p, hsa-miR-4711-3p, hsa-miR-4722-3p, hsa-miR-4722-5p, hsa-miR-4727-3p, hsa-miR-4732-5p, hsa-miR-4736, hsa-miR-4739, hsa-miR-4740-3p, hsa-miR-4745-5p, hsa-miR-4755-3p, hsa-miR-4756-5p, hsa-miR-4762-5p, hsa-miR-4763-3p, hsa-miR-4768-3p, hsa-miR-4769-3p, hsa-miR-4777-5p, hsa-miR-4778-3p,
hsa-miR-4779, hsa-miR-497-5p, hsa-miR-5006-5p, hsa-miR-500a-5p, hsa-miR-501-5p, hsa-miR-504-3p, hsa-miR-506-5p, hsa-miR-507, hsa-miR-510-5p, hsa-miR-512-3p, hsa-miR-512-5p, hsa-miR-513a-3p, hsa-miR-513c-3p, hsa-miR-5186, hsa-miR-518d-5p, hsa-miR-518e-5p, hsa-miR-518f-5p, hsa-miR-519a-5p, hsa-miR-519b-5p, hsa-miR-519c-5p, hsa-miR-520c-5p, hsa-miR-520f-3p, hsa-miR-521, hsa-miR-522-5p, hsa-miR-523-5p,
hsa-miR-526a-5p, hsa-miR-544a, hsa-miR-544b, hsa-miR-548ao-5p, hsa-miR-548ax, hsa-miR-548s, hsa-miR-557, hsa-miR-5579-3p, hsa-miR-558, hsa-miR-5586-3p, hsa-miR-5680, hsa-miR-5693, hsa-miR-5698, hsa-miR-5699-3p, hsa-miR-574-5p, hsa-miR-584-3p, hsa-miR-593-3p, hsa-miR-607, hsa-miR-608, hsa-miR-6081, hsa-miR-6085, hsa-miR-6086, hsa-miR-6127, hsa-miR-616-3p, hsa-miR-616-5p,
hsa-miR-630, hsa-miR-640, hsa-miR-641, hsa-miR-6499-3p, hsa-miR-6499-5p, hsa-miR-6500-3p, hsa-miR-6501-5p, hsa-miR-6508-5p, hsa-miR-6510-5p, hsa-miR-6513-3p, hsa-miR-6516-5p, hsa-miR-665, hsa-miR-6727-3p, hsa-miR-6732-3p, hsa-miR-6742-5p, hsa-miR-6745, hsa-miR-6747-3p, hsa-miR-6747-5p, hsa-miR-6748-5p, hsa-miR-6750-3p, hsa-miR-6754-5p, hsa-miR-6756-5p, hsa-miR-6766-5p, hsa-miR-6770-5p, hsa-miR-6781-5p,
hsa-miR-6791-3p, hsa-miR-6794-3p, hsa-miR-6807-5p, hsa-miR-6808-5p, hsa-miR-6813-5p, hsa-miR-6815-5p, hsa-miR-6817-5p, hsa-miR-6818-3p, hsa-miR-6828-5p, hsa-miR-6829-3p, hsa-miR-6838-5p, hsa-miR-6840-3p, hsa-miR-6849-3p, hsa-miR-6865-5p, hsa-miR-6867-5p, hsa-miR-6874-3p, hsa-miR-6875-3p, hsa-miR-6876-5p, hsa-miR-6888-3p, hsa-miR-6888-5p, hsa-miR-6891-5p, hsa-miR-6893-5p, hsa-miR-6894-5p, hsa-miR-6895-3p, hsa-miR-6895-5p,
hsa-miR-708-5p, hsa-miR-7106-5p, hsa-miR-7150, hsa-miR-7160-3p, hsa-miR-7162-3p, hsa-miR-744-3p, hsa-miR-744-5p, hsa-miR-7515, hsa-miR-764, hsa-miR-765, hsa-miR-766-5p, hsa-miR-7844-5p, hsa-miR-7856-5p, hsa-miR-8062, hsa-miR-8067, hsa-miR-8485, hsa-miR-877-5p, hsa-miR-888-5p, hsa-miR-892a, hsa-miR-892c-5p, hsa-miR-92a-2-5p, hsa-miR-92a-3p, hsa-miR-92b-3p, hsa-miR-935, hsa-miR-940,
hsa-miR-943, hsa-miR-99a-5p

microRNA set: female gamete generation (GO:0007292)
